Relations of Homo sapiens APBA2 in MSigDB transcription factor motif sets, through Pathway Commons

APBA2 has its expression controlled by ESRRA; FOXO4; REPIN1.